Organism: Caenorhabditis elegans
Source: Gene Ontology annotations
Aspect: molecular function
Evidence codes: IBA biological aspect of ancestor; IEA electronic annotation

Genes annotated directly (1):
- Y48B6A.13: enables, IEA; IBA

GO term: diphosphomevalonate decarboxylase activity
Catalysis of the reaction: (R)-5-diphosphomevalonate + ATP = ADP + CO2 + H+ + isopentenyl diphosphate + phosphate.
Identifier: GO:0004163
Parent terms: is a carboxy-lyase activity
